# benzene-containing compound metabolic process

Organism: Homo sapiens
Source: Harmonizome dataset GO Biological Process Annotations 2023
Set type: biological process
Association: gene-biological process associations from curated gene annotations
Measurement: association by literature curation

The chemical reactions and pathways involving benzene, C6H6, a volatile, very inflammable liquid, contained in the naphtha produced by the destructive distillation of coal, from which it is separated by fractional distillation, or any of its derivatives. (Gene Ontology, GO_0042537)

Genes (8):
- KYNU (kynureninase)
- KMO (kynurenine 3-monooxygenase)
- KYAT1 (kynurenine aminotransferase 1)
- ACAA1 (acetyl-CoA acyltransferase 1)
- AADAT (aminoadipate aminotransferase)
- KYAT3 (kynurenine aminotransferase 3)
- CYP2E1 (cytochrome P450 family 2 subfamily E member 1)
- ACSM1 (acyl-CoA synthetase medium chain family member 1)

Link: http://amigo.geneontology.org/amigo/term/GO_0042537
